# GO0016627 oxidoreductase activity acting on the ch ch group of donors

Organism: Mus musculus
Source: miEAA, miRWalk GO mature

microRNAs (5):
mmu-miR-136-5p, mmu-miR-26a-5p, mmu-miR-34b-5p, mmu-miR-362-5p, mmu-miR-758-3p
